Gene set: negative regulation of transporter activity (GO:0032410)
Species: Danio rerio
Database: FishEnrichr library GO Biological Process GeneRIF
Set type: genes linked to the term through PubMed papers that mention both

Genes (11):
abcc5, arnt2, cat, cse1l, nr3c1, per2, robo2, robo3, sim1a, slc35c1, wnt8a
